# regulation of miRNA transcription

Organism: Rattus norvegicus
Source: Gene Ontology annotations
Aspect: biological process
Evidence codes: ISO sequence orthology

Any process that modulates the frequency, rate or extent of microRNA (miRNA) gene transcription.

Shown not to apply (3):
- Bmp4 (bone morphogenetic protein 4)
- Ddx5 (DEAD-box helicase 5): involved in, ISO
- Tgfb1 (transforming growth factor, beta 1)

Further genes annotated to more specific terms (81):
Agt Apln App Ar Atoh8 Bmp2 Bmp4 Bmpr1a Ctcf Egfr Egr1 Esr1 Ets1 Fos Fosl1 Foxo3 Gas5 Gata2 Gata3 Gata4 Gata6 Gnl3 Hdac2 Hdac4 Hif1a
Il10 Il6 Jun Klf4 Lilrb4 Mrtfa Mrtfb Myb Myc Myocd Ncor1 Ncor2 Nfatc3 Nfatc4 Nfib Ngfr Notch2 Notch3 Nr1h2 Nr2f1 Nr3c1 Olr1 Pax6 Pdgfb Pou2f1
Pou5f1 Ppara Ppard Pparg Prl Ptger3 Rara Rela Rest Smad1 Smad3 Smad4 Smad6 Smarca4 Sox9 Spi1 Srebf1 Srebf2 Srf Stat3 Tead1 Tert Tgfb1 Tgfb2 Tgfbr1
Tnf Tp53 Twist1 Wt1 Yy1 Zfp512b

Identifier: GO:1902893
Synonyms: regulation of microRNA gene transcription; regulation of miRNA gene transcription; regulation of pri-miRNA transcription by RNA polymerase II; regulation of pri-miRNA transcription from RNA polymerase II promoter; regulation of primary miRNA gene transcription
Parent terms: is a regulation of DNA-templated transcription; is a regulation of miRNA metabolic process
Regulates: regulates miRNA transcription
Child terms with annotated genes: negative regulation of miRNA transcription (32); positive regulation of miRNA transcription (58)
